UGT2A2
Homo sapiens, miEAA, miRTarBase mature

microRNAs (9):
hsa-miR-4762-5p, hsa-miR-7161-5p, hsa-miR-4645-3p, hsa-miR-101-3p, hsa-miR-4436b-5p, hsa-miR-548u, hsa-miR-4477a, hsa-miR-6509-3p, hsa-miR-141-5p
